Organism: Homo sapiens
Source: HGNC gene groups

MIS12 kinetochore complex (4):
- DSN1 (DSN1 component of MIS12 kinetochore complex)
- MIS12 (MIS12 kinetochore complex component)
- NSL1 (NSL1 component of MIS12 kinetochore complex)
- PMF1 (polyamine modulated factor 1)

NDC80 kinetochore complex (4):
- NDC80 (NDC80 kinetochore complex component)
- NUF2 (NUF2 component of NDC80 kinetochore complex)
- SPC24 (SPC24 component of NDC80 kinetochore complex)
- SPC25 (SPC25 component of NDC80 kinetochore complex)

KNL1 complex (2):
KNL1 ZWINT

Gene group: KMN network
References: PMID:23418356.
Identifier: HGNC group 1574
Child terms with annotated genes: MIS12 kinetochore complex (4); NDC80 kinetochore complex  (4); KNL1 complex (2)
